cytochrome c biosynthetic process
Escherichia coli K-12, Gene Ontology annotations

The chemical reactions and pathways resulting in the formation of cytochrome c.

Identifier: GO:1903607
Synonyms: cytochrome c anabolism; cytochrome c biosynthesis; cytochrome c formation; cytochrome c synthesis
Parent terms: is a cytochrome biosynthetic process; is a cytochrome c metabolic process
Aspect: biological process
Evidence codes: IBA biological aspect of ancestor; IDA direct assay; IMP mutant phenotype

Genes annotated directly (5):
- ccmA (cytochrome c maturation protein A): involved in, IMP PMID:10339610; IDA PMID:16824107; IBA
- ccmE (periplasmic heme chaperone): acts upstream of or within, IDA PMID:19629033; IMP PMID:9712585 | involved in, IBA
- ccmB (cytochrome c maturation protein B): acts upstream of or within, IMP PMID:10339610; IDA PMID:16824107 | involved in, IBA
- ccmC (cytochrome c maturation protein C): involved in, IMP PMID:10339610; IBA
- ccmD (cytochrome c maturation protein D): acts upstream of or within, IMP PMID:10339610; IDA PMID:18326572 | involved in, IBA
